Organism: Danio rerio
Source: Alliance of Genome Resources disease annotations
Evidence codes: IEA electronic annotation

Associated genes (1):
- tbcd (tubulin folding cofactor D): implicated via orthology, IEA based on TBCD (Hsa)

Disease: early onset progressive encephalopathy with brain atrophy and thin corpus callosum
An autosomal recessive intellectual developmental disorder characterized by onset at birth or in infancy of developmental delay, intellectual disability, seizures, secondary hypomyelination, cerebral atrophy, and thin corpus callosum that has material basis in homozygous or compound heterozygous mutation in the TBCD gene on chromosome 17q25.
Identifier: DOID:0070423
Synonyms: EARLY-ONSET PROGRESSIVE DIFFUSE BRAIN ATROPHY-MICROCEPHALY-MUSCLE WEAKNESS-OPTIC ATROPHY SYNDROME; PEBAT; TBCD-related condition; TBCD-RELATED DISORDERS
Parent terms: is a autosomal recessive intellectual developmental disorder; is a Atrophy; is a Nervous System Malformations
